Adenocarcinoma, Basal Cell
Homo sapiens, DisGeNET, curated associations

UMLS: C0205641
Class: Neoplastic Process

Associated genes (116):
- TP53 (tumor protein p53): score 0.51; CTD; 3 papers
- CTNNB1 (catenin beta 1): score 0.35; CTD; 3 papers
- PIK3CA (phosphatidylinositol-4,5-bisphosphate 3-kinase catalytic subunit alpha): score 0.32; CTD; 1 papers
- ABL1 (ABL proto-oncogene 1, non-receptor tyrosine kinase): score 0.30; CTD; 1 papers
- ALOX5 (arachidonate 5-lipoxygenase): score 0.30; CTD; 1 papers
- ALOX12B (arachidonate 12-lipoxygenase, 12R type): score 0.30; CTD; 1 papers
- APC (APC regulator of Wnt signaling pathway): score 0.30; CTD; 2 papers
- BIRC5 (baculoviral IAP repeat containing 5): score 0.30; CTD; 1 papers
- APOA1 (apolipoprotein A1): score 0.30; CTD; 1 papers
- APOE (apolipoprotein E): score 0.30; CTD; 1 papers
- AZGP1 (alpha-2-glycoprotein 1, zinc-binding): score 0.30; CTD; 1 papers
- CCND1 (cyclin D1): score 0.30; CTD; 1 papers
- BCL2 (BCL2 apoptosis regulator): score 0.30; CTD; 1 papers
- CEACAM1 (CEA cell adhesion molecule 1): score 0.30; CTD; 1 papers
- CA1 (carbonic anhydrase 1): score 0.30; CTD; 1 papers
- CA2 (carbonic anhydrase 2): score 0.30; CTD; 1 papers
- DDR1 (discoidin domain receptor tyrosine kinase 1): score 0.30; CTD; 1 papers
- CASP8 (caspase 8): score 0.30; CTD; 1 papers
- RUNX3 (RUNX family transcription factor 3): score 0.30; CTD; 1 papers
- CDKN1C (cyclin dependent kinase inhibitor 1C): score 0.30; CTD; 1 papers
- CDKN2A (cyclin dependent kinase inhibitor 2A): score 0.30; CTD; 1 papers
- CKB (creatine kinase B): score 0.30; CTD; 1 papers
- CCN2 (cellular communication network factor 2): score 0.30; CTD; 1 papers
- CYP2A6 (cytochrome P450 family 2 subfamily A member 6): score 0.30; CTD; 1 papers
- CYP2E1 (cytochrome P450 family 2 subfamily E member 1): score 0.30; CTD; 1 papers
- CYP19A1 (cytochrome P450 family 19 subfamily A member 1): score 0.30; CTD; 1 papers
- CYP26A1 (cytochrome P450 family 26 subfamily A member 1): score 0.30; CTD; 1 papers
- DAPK1 (death associated protein kinase 1): score 0.30; CTD; 1 papers
- ACE (angiotensin I converting enzyme): score 0.30; CTD; 1 papers
- DNMT1 (DNA methyltransferase 1): score 0.30; CTD; 1 papers
- EEF2 (eukaryotic translation elongation factor 2): score 0.30; CTD; 1 papers
- EGF (epidermal growth factor): score 0.30; CTD; 1 papers
- EGFR (epidermal growth factor receptor): score 0.30; CTD; 5 papers
- ENO1 (enolase 1): score 0.30; CTD; 1 papers
- ERBB2 (erb-b2 receptor tyrosine kinase 2): score 0.30; CTD; 2 papers
- ESR1 (estrogen receptor 1): score 0.30; CTD; 2 papers
- ESR2 (estrogen receptor 2): score 0.30; CTD; 1 papers
- EFEMP1 (EGF-like fibulin extracellular matrix protein 1): score 0.30; CTD; 1 papers
- FGF9 (fibroblast growth factor 9): score 0.30; CTD; 1 papers
- MTOR (mechanistic target of rapamycin kinase): score 0.30; CTD; 1 papers
- GAST (gastrin): score 0.30; CTD; 1 papers
- GAGE1 (G antigen 1): score 0.30; CTD; 1 papers
- GPX3 (glutathione peroxidase 3): score 0.30; CTD; 1 papers
- GRB7 (growth factor receptor bound protein 7): score 0.30; CTD; 1 papers
- HOXA10 (homeobox A10): score 0.30; CTD; 1 papers
- HSPA8 (heat shock protein family A (Hsp70) member 8): score 0.30; CTD; 1 papers
- HSPD1 (heat shock protein family D (Hsp60) member 1): score 0.30; CTD; 1 papers
- ID3 (inhibitor of DNA binding 3): score 0.30; CTD; 1 papers
- IFNA1 (interferon alpha 1): score 0.30; CTD; 1 papers
- IL1B (interleukin 1 beta): score 0.30; CTD; 1 papers
- CXCL8 (C-X-C motif chemokine ligand 8): score 0.30; CTD; 1 papers
- KCNQ1 (potassium voltage-gated channel subfamily Q member 1): score 0.30; CTD; 1 papers
- KDR (kinase insert domain receptor): score 0.30; CTD; 1 papers
- KRAS (KRas proto-oncogene, GTPase): score 0.30; CTD; 3 papers
- KRT8 (keratin 8): score 0.30; CTD; 1 papers
- MET (MET proto-oncogene, receptor tyrosine kinase): score 0.30; CTD; 2 papers
- MKI67 (marker of proliferation Ki-67): score 0.30; CTD; 1 papers
- KMT2A (lysine methyltransferase 2A): score 0.30; CTD; 1 papers
- MMP14 (matrix metallopeptidase 14): score 0.30; CTD; 1 papers
- MPP1 (MAGUK p55 scaffold protein 1): score 0.30; CTD; 1 papers
- MUC2 (mucin 2, oligomeric mucus/gel-forming): score 0.30; CTD; 1 papers
- MYC (MYC proto-oncogene, bHLH transcription factor): score 0.30; CTD; 1 papers
- NFKB1 (nuclear factor kappa B subunit 1): score 0.30; CTD; 1 papers
- NOS3 (nitric oxide synthase 3): score 0.30; CTD; 1 papers
- NPPA (natriuretic peptide A): score 0.30; CTD; 1 papers
- OGG1 (8-oxoguanine DNA glycosylase): score 0.30; CTD; 1 papers
- PAWR (pro-apoptotic WT1 regulator): score 0.30; CTD; 1 papers
- PCNA (proliferating cell nuclear antigen): score 0.30; CTD; 1 papers
- PGAM1 (phosphoglycerate mutase 1): score 0.30; CTD; 1 papers
- PGR (progesterone receptor): score 0.30; CTD; 1 papers
- PHB1 (prohibitin 1): score 0.30; CTD; 1 papers
- SERPINA1 (serpin family A member 1): score 0.30; CTD; 1 papers
- PLAU (plasminogen activator, urokinase): score 0.30; CTD; 1 papers
- PPARG (peroxisome proliferator activated receptor gamma): score 0.30; CTD; 1 papers
- PRKD1 (protein kinase D1): score 0.30; CTD; 1 papers
- PRL (prolactin): score 0.30; CTD; 1 papers
- PTEN (phosphatase and tensin homolog): score 0.30; CTD; 1 papers
- PTGER1 (prostaglandin E receptor 1): score 0.30; CTD; 1 papers
- PTGS2 (prostaglandin-endoperoxide synthase 2): score 0.30; CTD; 2 papers
- PTPN11 (protein tyrosine phosphatase non-receptor type 11): score 0.30; CTD; 1 papers
- RARB (retinoic acid receptor beta): score 0.30; CTD; 1 papers
- ROBO1 (roundabout guidance receptor 1): score 0.30; CTD; 1 papers
- SMARCC1 (SWI/SNF related BAF chromatin remodeling complex subunit C1): score 0.30; CTD; 1 papers
- SOD2 (superoxide dismutase 2): score 0.30; CTD; 1 papers
- SPP1 (secreted phosphoprotein 1): score 0.30; CTD; 2 papers
- STAT3 (signal transducer and activator of transcription 3): score 0.30; CTD; 2 papers
- STAT5A (signal transducer and activator of transcription 5A): score 0.30; CTD; 2 papers
- STK11 (serine/threonine kinase 11): score 0.30; CTD; 1 papers
- SYCP1 (synaptonemal complex protein 1): score 0.30; CTD; 1 papers
- TCF7L2 (transcription factor 7 like 2): score 0.30; CTD; 1 papers
- TGFB1 (transforming growth factor beta 1): score 0.30; CTD; 1 papers
- TNF (tumor necrosis factor): score 0.30; CTD; 2 papers
- TPM3 (tropomyosin 3): score 0.30; CTD; 1 papers
- TYRP1 (tyrosinase related protein 1): score 0.30; CTD; 1 papers
- UGT2B17 (UDP glucuronosyltransferase family 2 member B17): score 0.30; CTD; 1 papers
- VEGFA (vascular endothelial growth factor A): score 0.30; CTD; 1 papers
- NCOA3 (nuclear receptor coactivator 3): score 0.30; CTD; 1 papers
- ARID1A (AT-rich interaction domain 1A): score 0.30; CTD; 1 papers
- TP63 (tumor protein p63): score 0.30; CTD; 1 papers
- TNFRSF10A (TNF receptor superfamily member 10a): score 0.30; CTD; 1 papers
- NR1I2 (nuclear receptor subfamily 1 group I member 2): score 0.30; CTD; 1 papers
- SELENBP1 (selenium binding protein 1): score 0.30; CTD; 2 papers
- CYP7B1 (cytochrome P450 family 7 subfamily B member 1): score 0.30; CTD; 1 papers
- MSLN (mesothelin): score 0.30; CTD; 1 papers
- RAMP2 (receptor activity modifying protein 2): score 0.30; CTD; 1 papers
- RASSF1 (Ras association domain family member 1): score 0.30; CTD; 1 papers
- PYCARD (PYD and CARD domain containing): score 0.30; CTD; 1 papers
- PLCE1 (phospholipase C epsilon 1): score 0.30; CTD; 1 papers
- GMPR2 (guanosine monophosphate reductase 2): score 0.30; CTD; 1 papers
- GHRL (ghrelin and obestatin prepropeptide): score 0.30; CTD; 1 papers
- KRT20 (keratin 20): score 0.30; CTD; 1 papers
- GKN1 (gastrokine 1): score 0.30; CTD; 1 papers
- KMT2C (lysine methyltransferase 2C): score 0.30; CTD; 1 papers
- HRH4 (histamine receptor H4): score 0.30; CTD; 1 papers
- FAT4 (FAT atypical cadherin 4): score 0.30; CTD; 1 papers
- VTI1A (vesicle transport through interaction with t-SNAREs 1A): score 0.30; CTD; 1 papers
